GO0008154 actin polymerization or depolymerization
Mus musculus, miEAA, miRWalk GO mature

microRNAs (2):
mmu-miR-30e-5p, mmu-miR-324-3p
